GO term: NADPH dehydrogenase (quinone) activity
Species: Bos taurus
Database: Gene Ontology annotations
Description: Catalysis of the reaction: NADPH + H+ + a quinone = NADP+ + a quinol.
Identifier: GO:0008753
Parent terms: is a NAD(P)H dehydrogenase (quinone) activity; is a NADPH dehydrogenase activity
Aspect: molecular function
Evidence codes: IBA biological aspect of ancestor; IEA electronic annotation

Genes annotated directly (1):
- RTN4IP1 (reticulon 4 interacting protein 1): enables, IBA; IEA

Genes annotated directly: enables, IEA (5):
- AIFM2 (AIF family member 2)
- AKR1C3
- CBR1 (carbonyl reductase 1)
- CBR4 (carbonyl reductase 4)
- VAT1 (vesicle amine transport 1)
